Organism: Saccharomyces cerevisiae S288C
Source: Gene Ontology annotations
Aspect: biological process
Further genes annotated only to more specific terms: 314
Evidence codes: IBA biological aspect of ancestor; IDA direct assay; IEA electronic annotation; IGI genetic interaction; IMP mutant phenotype; IPI physical interaction

Genes annotated directly (24):
- ALK2 (protein kinase ALK2): involved in, IMP PMID:16855400; IBA
- ARP10 (Arp10p): involved in, IGI with ARP1 PMID:16291862
- BMH1 (14-3-3 family protein BMH1): involved in, IPI with ACM1 PMID:17030612
- BMH2 (14-3-3 family protein BMH2): involved in, IPI with BMH1 PMID:17030612
- CDC14 (phosphoprotein phosphatase CDC14): involved in, IMP PMID:6749599; IEA
- CDC28 (cyclin-dependent serine/threonine-protein kinase CDC28): involved in, IMP PMID:22056777
- CDC9 (DNA ligase (ATP) CDC9): involved in, IMP PMID:6749599
- CLA4 (serine/threonine protein kinase CLA4): involved in, IDA PMID:22588722
- CSE4 (centromeric DNA-binding histone H3-like protein CSE4): involved in, IDA PMID:23623551
- CYC8 (transcription regulator CYC8): involved in, IMP PMID:9560430
- GCS1 (GTPase-activating protein GCS1): involved in, IMP PMID:10069805
- JHD2 (histone demethylase): involved in, IMP PMID:25248920
- KAR3 (Kar3p): involved in, IMP PMID:9201713
- POL30 (proliferating cell nuclear antigen): involved in, IGI with RFC1 PMID:7516465
- REI1 (Rei1p): involved in, IGI with SWE1 PMID:15107529
- RFC1 (replication factor C subunit 1): involved in, IMP PMID:6749598; IMP PMID:6749599; IGI with POL30 PMID:7516465
- RFM1 (Rfm1p): involved in, IMP PMID:12612074
- SAC3 (Sac3p): involved in, IMP PMID:8799844
- SFG1 (Sfg1p): involved in, IMP PMID:19033152
- SGO1 (Sgo1p): involved in, IMP PMID:24945276
- SUM1 (Sum1p): involved in, IMP PMID:10562556
- TOM1 (E3 ubiquitin-protein ligase TOM1): involved in, IMP PMID:10395901
- TUP1 (chromatin-silencing transcriptional regulator TUP1): involved in, IMP PMID:9560430
- UME6 (DNA-binding transcriptional regulator UME6): involved in, IMP PMID:7926768; IMP PMID:8618927

Genes annotated directly: involved in, IEA (6):
DAD2, DUO1, MTW1, PHO85, STU1, YCS4

Genes annotated directly: involved in, IBA (14):
PPH21, TUB3, SPC98, TEL1, MEC1, TUB1, TUB2, ALK1, PPH22, TUB4, SKP1, CTF4, SPC97, DOC1

GO term: mitotic cell cycle
Progression through the phases of the mitotic cell cycle, the most common eukaryotic cell cycle, which canonically comprises four successive phases called G1, S, G2, and M and includes replication of the genome and the subsequent segregation of chromosomes into daughter cells. In some variant cell cycles nuclear replication or nuclear division may not be followed by cell division, or G1 and G2 phases may be absent.
Identifier: GO:0000278
Parent terms: is a cell cycle
Child terms with annotated genes: mitotic cell cycle process (340)
